# PMC5676564 F1

Organism: Homo sapiens
Source: Enrichr library PFOCR Pathways 2023
Set type: genes read from a pathway figure of a published paper
Resource: https://pfocr.wikipathways.org/

Genes (19):
IRAK1 IRAK2 IRAK4 IRF3 IRF7 MAL MYD88 TAB2 TAB3 TBK1 TLR10 TLR2 TLR3 TLR4 TLR6 TLR7 TLR9 TRAF3 TRAF6

Study: PMC5676564
